# SNU1076 (part 1 of 2)

Organism: Homo sapiens
Source: Harmonizome dataset CCLE Cell Line Gene CNV Profiles
Set type: cell line
Association: gene-cell line associations by copy number variation of gene across cell lines
Measurement: copy number variation by microarray

cell line derived from upper_aerodigestive_tract (Cancer Cell Line Encyclopedia)

High copy number (1505):
RIN2, NAA20, POTEF, TOMM5, EBLN3P, POLR1E, AQP7P1, ZBTB5, ZCCHC7, GRHPR, SMU1, B4GALT1, DNAJA1, APTX, ANXA2P2, NFX1, PTENP1, PRSS3, CHMP5, SUGT1P1, AQP7, BAG1, ANKRD18B, SPINK4, TMEM215,
AQP3, NOL6, TOPORS, TZMP1, RIGI, ACO1, TAF1L, NDUFB6, AQP7P3, LOC642929, DZANK1, LINC00851, MIR3192, POLR3F, RBBP9, SEC23B, SMIM26, MIR4540, MIR4475, MIR4476, ENTPD6, PYGB, FBXO10, DCAF12, UBAP1,
PCNA, PCNA-AS1, TMEM230, SNORD121A, LINC01433, UBE2R2, CHGB, UBAP2, LRRN4, TRMT6, LOC643406, BMP2, SPEF1, CDC25B, LINC00658, CENPB, SLC23A2, SHLD1, PRNT, PRNP, PRND, FERMT1, AP5S1, CRLS1, ADRA1D,
MCM8, ADAM33, GFRA4, ATRN, LOC100130264, SMOX, RASSF2, GPCPD1, MGME1, OVOL2, SIGLEC1, DDRGK1, DNAAF9, SLC4A11, SNORD17, SNX5, MIR103B2, MIR103A2, LZTS3, KAT14, PET117, ITPA, FASTKD5, PANK2, UBOX5-AS1,
UBOX5, AVP, OXT, MRPS26, GNRH2, RNF24, LINC00654, SCP2D1-AS1, SCP2D1, LOC100270804, LINC00652, DTD1, ISM1, ISM1-AS1, SPTLC3, MAVS, TRMT10B, SLC25A51, EXOSC3, FAM95C, ALDH1B1, IGFBPL1, FAM201A, ANKRD18A, DCAF10,
FRMPD1, SHB, HAO1, TMX4, ABHD12, FAM27B, FAM74A3, SPATA31A3, TSPY8, TSPY1, FAM197Y2, FAM197Y5, TSPY4, TSPY3, DEFB129, DEFB128, DEFB132, DEFB126, TRIB3, ZCCHC3, NRSN2, SOX12, DEFB127, STK35, SIRPA,
PDYN, TGM3, TGM6, ZNF343, SNORD119, SNRPB, MIR1292, NOP56, TMC2, SNORD86, SNORD57, SNORA51, SNORD110, SNORD56, IDH3B, CPXM1, C20orf141, PCED1A, TMEM239, EBF4, VPS16, PTPRA, BTBD3, MKKS, SNAP25,
JAG1, LAMP5, SLX4IP, NKX2-4, XRN2, KIZ, LOC440896, PGM5P2, ZNG1F, FOXD4L6, C20orf96, ANKRD20A4P, PAX1, NKX2-2, APMAP, ACSS1, LOC284798, CST7, VSX1, FGF7P6, MLLT10P1, FRG1BP, FAM27C, NDUFAF5, ESF1,
FLRT3, PTGER4P2-CDK2AP2P2, CDS2, TTTY20, FAM182B, CRNKL1, MELK, RNF38, NANP, CCIN, CLTA, GNE, ZNF337, GGTLC1, CST2, LOC100132352, CNTNAP3, ANP32B, DNAJB5, PHF24, BFSP1, BANF2, DSTN, RRBP1, PROKR2,
MYORG, KIF24, NUDT2, ADISSP, HSPA12B, SPMIP6, ENHO, DNAI1, FAM219A, SLC24A3, TASP1, NINL, MACROD2-AS1, KIF16B, LINC01432, HEMGN, TRMO, FOXE1, TBC1D20, CREB3, TLN1, TPM2, CA9, MSMP, GBA2,
RGP1, CCDC107, SIT1, RMRP, ARHGEF39, TESK1, MIR4667, CD72, CIMIP2B, RUSC2, SYNDIG1, SPATA31G1, NCOR1P1, TGFBR1, ALG2, SEC61B, GALNT12, ANKS6, COL15A1, FKBP1A, SDCBP2-AS1, FKBP1A-SDCBP2, SDCBP2, SNPH, NSFL1C,
SIRPB2, TRIM14, NANS, SIRPD, C20orf202, TMEM74B, PSMF1, FAM110A, TCF15, SLC52A3, CSNK2A1, SRXN1, RBCK1, ANGPT4, TMEM268, ATP6V1G1, RSPO4, WHRN, LOC100289473, SIRPG, LOC339593, ANKEF1, PAK5, SNAP25-AS1, TBC1D2,
CORO2A, TNFSF8, MIR663A, MIR663AHG, SEL1L2, GLIPR2, TNC, GLIDR, NUTM2G, SLC71A3P, GAS2L1P2, CTSV, CST1, FLJ33581, LOC642236, INSM1, RALGAPA2, CST5, NPR2, SPAG8, FAM221B, HINT2, TMEM8B, LINC01242, CFAP61,
SPATA31F2P, TDRD7, TMOD1, XPA, NCBP1, LOC286359, ZFP37, RGS3, C9orf43, BSPRY, POLE3, ALAD, HDHD3, ZNF618, AKNA, MIR455, KIF12, AMBP, DCTN3, RPP25L, PCSK2, SPATA31F1, CCL21, GALT, SIGMAR1,
ARID3C, CCL19, CCL27, IL11RA, CNTFR-AS1, CNTFR, ORM2, ANKRD20A1, GINS1, MIR4669, LOC100499484, LOC441455, PRXL2C, SH3GLB2, DOLPP1, CRAT, MIGA2, IER5L, PTPA, ATP8B5P, UNC13B, FANCG, ATOSB, VCP, STOML2,
PIGO, PTGES, C9orf78, TOR1A, TOR1B, GPR107, FNBP1, ZNF133, SNORA70C, TRIM32, RAD21L1, TLR4, TMEFF1, CAVIN4, MSANTD3, MSANTD3-TMEFF1, TEX10, LOC100505478, SCRT2, BRINP1, PPP3R2, RNF20, TMEM38B, MIR876, TNFSF15,
FCN1, TSPY2, FKTN, TAL2, HABP4, ERP44, CYLC2, OLFM1, SMC2, LINC00474, PALM2AKAP2, ACTL7B, ACTL7A, MIR32, ABITRAM, CTNNAL1, ELP1, PGAP4, BAAT, ZNF189, MRPL50, ALDOB, PLPPR1, SLC35D2, HSD17B3,
LOC158434, ZNF367, FRRS1L, TMEM245, EPB41L4B, DELEC1, PAX5, EXOSC2, PRDM12, CCDC180, LINC00092, LOC158435, SUGT1P4-STRA6LP-CCDC180, LOC441454, ZNF510, ZNF782, LOC100132781, HSDL2, KLF4, RAD23B, SLC46A2, ZNF462, RABEPK, PPP6C, SCAI,
MYMK, RPL7A, CACFD1, ADAMTS13, SURF1, SURF2, SURF4, MED22, SNORD36A, SNORD36C, SNORD36B, STKLD1, SNORD24, REXO4, SLC2A6, FAM163B, ADAMTSL2, DBH, MIR181B2, MIR181A2, MIR181A2HG, GOLGA1, OLFML2A, RECK, OR2S2,
HRCT1, SPAAR, OR13J1, WDR31, NR6A1, PRPF4, RNF183, FKBP15, SLC31A2, COL27A1, LMX1B, TSTD2, GTF3C5, GFI1B, KIAA1958, OTOR, SNRPB2, TSC1, FCN2, MIR3689D2, MIR3689D1, MIR3689C, MIR3689B, MIR3689A, MIR3689F,
MIR3689E, BRD3OS, BRD3, RNU6ATAC, LINC00656, THBD, SSTR4, CD93, LOC284788, FOXA2, LINC00261, FAM225B, FAM225A, C9orf50, NTMT1, ASB6, LINC00963, DOLK, GLE1, DYNC2I2, ODF2, SLC27A4, ZER1, ZDHHC12, LOC100506100,
SPTAN1, AK1, LINC02913, MIR4672, ST6GALNAC6, NUP188, SET, PKN3, MIR219A2, MIR219B, CERCAM, URM1, SPOUT1, TBC1D13, ENDOG, PHYHD1, LRRC8A, PRRX2, LOC100272217, ASS1, NCS1, COQ4, TRUB2, STX17, STX17-AS1,
GRIN3A, ASTN2-AS1, GABBR2, DEFB125, LOC100129034, PSMB7, OR13C4, OR13C3, OR13C8, OR13F1, MIR147A, NEK6, OR13D1, LOC286367, OR13C9, NIPSNAP3A, NIPSNAP3B, BBLN, LCN2, WDR5, CIZ1, PPP1R26, KCNT1, PPP1R26-AS1, LCN1,
OBP2A, LCN9, GLT6D1, SOHLH1, PIERCE1, CAMSAP1, PAEP, LINC01502, MRPS2, SUSD1, MIR873, LOC401557, CDC14B, LINC02907, FSD1L, SWI5, GOLGA2, MIR199B, MIR3154, DNM1, C9orf152, MAPKAP1, INIP, CDC26, PTPN3,
MIR2861, CDK9, MIR3960, ENG, FPGS, CFAP157, MIR3911, PTRH1, TTC16, SH2D3C, TOR2A, INVS, PAPPA, TXNDC8, TXN, MIR4668, DIRAS2, LINC01501, LOC286370, MIR4290, PBX3, DNAJC25, DNAJC25-GNG10, GNG10, SHOC1,
NRON, MVB12B, ADGRD2, NR5A1, FUBP3, CST4, SPACA9, GTF3C4, SURF6, SNX30, CST3, NXT1, CST11, CST13P, CST9, NAPB, CST9L, GZF1, CSTL1, CST8, ARPC5L, RPL35, WDR38, SLC31A1, NBPF3,
RALGDS, ABO, OBP2B, GBGT1, ZBTB34, ZBTB43, PIP5KL1, ST6GALNAC4, TTF1, DDX31, SARDH, BARHL1, SNORA84, MIR3651, LINC00475, LOC100128076, CFAP77, IARS1, SPTLC1, C5, KYAT1, MIR602, EHMT1, ENTPD8, NSMF,
NOXA1, TMEM250, NACC2, ERCC6L2-AS1, ENTR1, PMPCA, SNAPC4, DNLZ, CARD9, SPATA31A6, NRARP, ZNF658, LRRC26, MIR3621, ANAPC2, RNF208, TMEM203, NDOR1, CIMIP2A, RNF224, SLC34A3, CYSRT1, TUBB4B, TPRN, SSNA1,
LHX3, TMEM252, PABIR1, RPL12, SNORA65, ZNF79, LRSAM1, PRKACG, EDF1, MAMDC4, PHPT1, FXN, SLC25A25-AS1, PTGES2-DT, PTGES2, C9orf163, INPP5E, SEC16A, UBAC1, LPAR1, MUSK, NIBAN2, MED27, UCK1, RAPGEF1,
MIR204, LHX2, UGCG, STXBP1, C8G, LCN12, FBXW5, MIR4479, LCNL1, CLIC3, PTGDS, PAXX, TRAF2, POMT1, SNORD62B, SNORD62A, PRRC2B, PLPP7, AUH, LOC100129316, NFIL3, LRRC37A5P, LOC606724, SLX1A-SULT1A3, SLX1A,
SLX1B, LOC388242, BOLA2, LOC613038, SULT1A4, SULT1A3, BOLA2B, SLX1B-SULT1A4, SMC5-DT, MIR4670, ERCC6L2, SMG1P2, CFAP95-DT, AK8, HSPA5, CEMIP2, CFAP95, C9orf57, GDA, PTAR1, PHF19, TRAF1, CUTALP, PSMD5, FBXW2,
LOC100288842, MIR3910-1, MIR3910-2, DPM2, RAB14, CNTRL, NOL8, OMD, COL5A1, AJM1, MIR4292, CDK5RAP2, MEGF9, ZMYND19, ARRDC1-AS1, ARRDC1, FGF7P3, NR4A3, STPG3-AS1, STPG3, NELFB, TOR4A, GARNL3, SLC2A8, EEIG1,
ANGPTL2, NAIF1, SLC25A25, IPPK, ANKRD19P, BICD2, LOC100128361, TUBBP5, ABCA1, RASEF, OR13C5, BANCR, MRRF, PTGS1, OR1L1, OR1J4, OR1B1, OR1J2, OR1J1, OR1L8, OR1L3, OR1Q1, OR1N2, OR1N1, OR1L4,
DPH7, MRPL41, SETX, NTNG2, DAB2IP, MIR4478, RBM18, LHX6, ROR2, MORN5, PTBP3, GGTA1P, FAM74A4, SVEP1, MAMDC2-AS1, DPP7, GRIN1, MAN1B1, RALGPS1, ENTPD2, MAN1B1-DT, LINC02908, FUT7, UAP1L1, NPDC1,
ABCA2, SAPCD2, AIF1L, FAM78A, QRFP, FIBCD1, LAMC3, OR2K2, ZNF483, KLF9, MIR601, CRB2, OR1L6, OR5C1, OR1K1, SMC5, MIR2278, ECPAS, MIR4673, GAPVD1, LCN8, RFK, RPSAP9, ZFAND5, TLE4,
ABHD17B, FGD3, ZNF484, OGN, CCDC183, CCDC183-AS1, TMEM141, RABL6, LCN15, C9orf85, GSN, STOM, RABGAP1, GPR21, STRBP, ZBTB26, MIR600HG, ZBTB6, RC3H2, MIR600, SNORD90, PDCL, PGM5-AS1, LOC100507346, NDUFA8,
MIR4291, MIR3074, MIR24-1, MIR27B, MIR23B, CARD19, NINJ1, TSSC2, SUSD3, MAMDC2, RXRA, TMC1, ENTREP1, FOXB2, PLCB4, UBQLN1, IDNK, OR13C2, PNPLA7, BARX1, TTLL11, FBP2, FBP1, NUTM2F, ZNF169,
PTPDC1, PSAT1, MIR548AU, TRPM3, NMRK1, TLE1, PTGR1, C9orf40, CARNMT1, OSTF1, ASPN, DIPK1B, SNHG7, LOC100128593, LCN6, SNORA17A, SNORA17B, LCN10, PCA3, PRUNE2, RORB, ZNF883, ALDH1A1, PGM5, WNK2,
VPS13A-AS1, VAV2, VPS13A, GCNT1, FAM74A1, TUT7, ISCA1, GNA14, C9orf153, ABL1, PLCB1, FAM120A2P, FAM120AOS, FAM120A, MIRLET7F1, MIRLET7A1, MIRLET7D, LINC02603, LOC100132077, NUP214, SPATA31D5P, SPATA31D4, SPATA31D3, SPATA31D1, SPATA31A1,
ECM2, TRPM6, MIR4674, AGPAT2, EGFL7, MIR126, FANCC, AOPEP, DENND1A, HNRNPK, QNG1, RMI1, MIR7-1, GKAP1, DKFZP434A062, GPSM1, QSOX2, FRMD3, AGTPBP1, GLB1L3, DAZ1, PHF2, GOLM1, SLC71A2, CNTNAP3B,
SLC28A3, CEP78, SULF2, LOC440173, LOC494127, GAS1, LINC02872, LOC100506834, CELP, LOC100134868, CTSL3P, CTSL, NAA35, LOC389765, CACNA1B, PCSK5, FLJ20518, ANXA1, PIP5K1B, DAPK1, FAM182A, SPATA31E1, CTSLP8, LOC392364, NTRK2,
CEL, S1PR3, SPIN1, LOC286238, NXNL2, MIR4289, CKS2, MIR3153, SECISBP2, SPATA31C2, SHC3, CDK20, KIF27, SEMA4D, UNQ6494, GADD45G, CENPP, SLC44A1, ASTN2, CLEC18C, GOLGA8IP, TBC1D3H, DAZ2, SYK, GLB1L2,
CDKN1B, CCL4, DDX12P, MIR613, GPR19, RPS4Y2, TTTY10, EIF1AY, TBC1D3C, LOC642846, TTTY5, RBMY2FP, RBMY2EP, LINC00221, OR8G2P, PZP2P, LINC00987, PZP, TTTY13, DUSP16, GOLGA8EP, TJP2, LINC01252, GNAQ, DDX47,
APOLD1, MIR614, GPRC5D, LOC100506314, HTR7P1, KLRG1, PHC1, M6PR, CLEC6A, RIMKLB, FOXD4L5, CREBL2, BRCA1, ORM1, MIS18BP1, PRB3, ZNF410, ENTPD5, FAM161B, A2M-AS1, A2M, LINC00612, SNORD127, FKBP3, DNAJC15,
KLHL28, FAM234B, PRPF39, GSG1, FANCM, LINC01559, RPL13AP20, HEBP1, LINC02914, DORIP1, CLEC4E, CLEC4D, AICDA, MFAP5, A2ML1, DPY19L2, PRKY, LRP6, CHGA, GOLGA5, RPL10L, PTGR2, LGMN, MIR4505, BBOF1,
ALDH6A1, TOGARAM1, MIR4709, NPC2, ISCA2, LYSET, MOAP1, SYNDIG1L, ABCD4, SYNE3, HERC2P7, GLRX5, SCARNA13, SNHG10, KIF26A, ASPG, MIR203A, MIR203B, VRTN, FOXD4L3, GPRC5A, KDM5D, TXLNGY, BCORP1, VSX2,
MANSC1, LOH12CR2, TTTY14, PRB4, AMELY, KRTAP4-7, TBL1Y, FSCB, MOK, WDR20, ZNF839, PROX2, RPS6KL1, DLST, ATP5MJ, TDRD9, RD3L, PPP1R13B-DT, RBMY3AP, GON7, UBR7, COX8C, ITPK1-AS1, NRCAM, BTBD7,
PNMA1, TCL6, TCL1B, TCL1A, TUNAR, SLC24A4, LINC01550, PRIMA1, NDUFB1, CPSF2, FCF1, AREL1, ATXN3, AMN, TTTY16, HSP90AA1, RBMY1A3P, MIR1247, DIO3, DIO3OS, TTTY12, UTY, SNORA79, FOXN3, USP9Y,
DDX3Y, CINP, YLPM1, GSC, RIN3, TTTY11, TTTY18, ACOT6, GSKIP, ATG2B, C14orf132, BDKRB2, BDKRB1, ZNG1E, EMP1, TTTY19, EVL, DEGS2, SEL1L, LTBP2, FOXN3-AS1, ITPK1, PGF, ZC2HC1C, EIF2B2,
MLH3, GYG2P1, BCL2L14, FOXN3-AS2, DICER1, MIR3173, GRIN2B, VRK1, TRAF3, TMSB4Y, GTF2A1, LINC00239, PPP2R5C, SERPINA6, PPP4R4, SERPINA10, IFI27L2, IFI27, IFI27L1, DDX24, OTUB2, SERPINA3, SERPINA4, SERPINA5, SERPINA13P,
CDC42BPB, GSTZ1, NOXRED1, BEGAIN, WDR25, LINC00523, DLK1, SNORD113-1, MEG8, SNORD113-2, TMED8, SLC25A47, WARS1, SLC25A29, MIR1185-2, MIR376A2, MIR376A1, MIR1193, MIR1197, MIR376C, MIR376B, MIR379, SNORD114-31, SNORD114-30, SNORD114-20,
SNORD114-1, SNORD114-6, SNORD114-5, SNORD114-4, MIR494, MIR337, MIR136, MIR665, MIR889, MIR411, SNORD114-14, MIR539, MIR493, MIR495, MIR300, MIR381, MIR380, MIR323A, MIR2392, MIR654, MIR543, MIR758, MIR1185-1, MIR487B, SNORD114-22,
SNORD114-23, SNORD114-21, SNORD114-26, SNORD114-27, SNORD114-24, SNORD114-25, SNORD114-28, SNORD114-29, MIR299, MIR433, MIR432, MIR431, SNORD113-9, SNORD113-4, SNORD113-5, SNORD113-6, SNORD113-7, RTL1, MIR329-2, MIR329-1, SNORD114-8, MIR127, SNORD114-9, SNORD114-3, SNORD114-2,
SNORD114-7, SNORD114-19, SNORD114-18, SNORD114-13, SNORD114-12, SNORD114-11, SNORD114-10, SNORD114-17, SNORD114-16, SNORD114-15, MIR345, YY1, MIR770, MEG3, MIR409, MIR485, ZFYVE21, MIR154, MIR134, MIR410, MIR668, MIR369, MIR541, MIR412, MIR496,
MIR382, MIR323B, MIR656, MIR655, MEG9, MIR487A, MIR377, XRCC3, ANKRD9, MIR4309, PPP1R13B, ACOT4, NLGN4Y, NLGN4Y-AS1, SETD3, MIR548Y, CCDC197, TECPR2, ASB2, CCNK, CCDC85C, DNAL1, DICER1-AS1, FAM181A, FAM181A-AS1,
ZDHHC22, CIPC, COQ6, ACYP1, ERG28, MIDEAS, CEP128, RCOR1, CATSPERB, LPA, MARK3, TGFB3, PPP4R3A, GPATCH2L, IFT43, SPATA7, IRF2BPL, TRIP11, BATF, CLMN, TTTY15, TRMT61A, CKB, VIPAS39, AHSA1,
ISM2, BAG5, EIF5, SNORA28, ATF7IP, DIO2, KCNK10, SLIRP, PAPOLA, SLIRP-OT1, ADCK1, DIO2-AS1, LINC01148, CLECL1, CLEC2A, CLEC2B, CLEC12B, CLEC12A, KLRF2, KLRF1, CD69, CLEC1B, ESRRB, CLEC2D, KLRB1,
LOC374443, ANGEL1, VASH1, AK7, KLC1, POMT2, MIR1260A, NGB, ALKBH1, LRRC74A, SAMD15, TMEM63C, LINC00605, TNFAIP2, EXOC3L4, EFCAB11, TTC8, HHIPL1, TDP1, MIR4710, SERPINA11, FBLN5, CLBA1, CDCA4, SERPINA1,
FLVCR2, GPR65, HISLA, TC2N, GPR132, ZC3H14, TTLL5, GPR68, COA8, JDP2, KLRA1P, MAGOHB, STON2, H2AJ, H4C16, WBP11, TAS2R31, GUCY2C, FLRT2, TAS2R19, TAS2R10, TAS2R9, PRH1, PRR4, SPTLC2,
CLEC1A, CLEC9A, CLEC7A, PSMC1, OLR1, TAS2R8, TAS2R7, UNC79, AMY2A, GABARAPL1, SERPINA12, EML1, LINC00648, PLBD1, NEK9, TMEM52B, CEP170B, VESTAR, INF2, ADSS1, ZBTB42, AKT1, SIVA1, KLRC4, PLD4
